ovarian dysgenesis 10
Xenopus laevis, Alliance of Genome Resources disease annotations

A 46 XX gonadal dysgenesis characterized by primary amenorrhea and absent puberty that has material basis in homozygous mutation in the ZSWIM7 gene on chromosome 17p12.

Identifier: DOID:0061014
Synonyms: ODG10
Parent terms: is a autosomal recessive disease; is a 46 XX gonadal dysgenesis
Evidence codes: IEA electronic annotation

Associated genes (1):
- zswim7.L (zinc finger, SWIM-type containing 7 L homeolog): implicated via orthology, IEA based on ZSWIM7 (Hsa)
